# Kinesins (KIF)

Organism: Homo sapiens
Source: HGNC gene groups

A kinesin is a protein belonging to a class of motor proteins found in eukaryotic cells. Kinesins move along microtubule filaments, and are powered by the hydrolysis of ATP (thus kinesins are ATPases ). The active movement of kinesins supports several cellular functions including mitosis, meiosis and transport of cellular cargo, such as in axonal transport. Most kinesins walk towards the plus end of a microtubule, which, in most cells, entails transporting cargo from the centre of the cell towards the periphery. This form of transport is known as anterograde transport. In contrast, dyneins are motor proteins that move toward the microtubules' minus end. References: PMID:11416179.

Members (46):
- KIF28P (kinesin family member 28, pseudogene)
- KIF18A (kinesin family member 18A)
- KIFC3 (kinesin family member C3)
- KIF3A (kinesin family member 3A)
- KIF14 (kinesin family member 14)
- KIF13A (kinesin family member 13A)
- KIF6 (kinesin family member 6)
- KIF2A (kinesin family member 2A)
- KIF21A (kinesin family member 21A)
- KIF1C (kinesin family member 1C)
- STARD9 (StAR related lipid transfer domain containing 9)
- KIF16B (kinesin family member 16B)
- KIF2B (kinesin family member 2B)
- KIF24 (kinesin family member 24)
- KIF15 (kinesin family member 15)
- KIF17 (kinesin family member 17)
- CENPE (centromere protein E)
- KIF21B (kinesin family member 21B)
- KIF4CP (kinesin family member 4C, pseudogene)
- KIF20A (kinesin family member 20A)
- KIF5C (kinesin family member 5C)
- KIF25 (kinesin family member 25)
- KIF19 (kinesin family member 19)
- KIF9 (kinesin family member 9)
- KIF23 (kinesin family member 23)
- KIF11 (kinesin family member 11)
- KIF7 (kinesin family member 7)
- KIF4A (kinesin family member 4A)
- KIF1A (kinesin family member 1A)
- KIF13B (kinesin family member 13B)
- KIF2C (kinesin family member 2C)
- KIF12 (kinesin family member 12)
- KIF26B (kinesin family member 26B)
- KIF22 (kinesin family member 22)
- KIF5B (kinesin family member 5B)
- KIF5A (kinesin family member 5A)
- KIF20B (kinesin family member 20B)
- KIF26A (kinesin family member 26A)
- KIF18B (kinesin family member 18B)
- KIFC2 (kinesin family member C2)
- KIF3B (kinesin family member 3B)
- KIF3C (kinesin family member 3C)
- KIF27 (kinesin family member 27)
- KIF1B (kinesin family member 1B)
- KIF4B (kinesin family member 4B)
- KIFC1 (kinesin family member C1)

Identifier: HGNC group 622
